Organism: Mus musculus
Source: Gene Ontology annotations
Aspect: molecular function
Evidence codes: IDA direct assay

Genes annotated directly (2):
- Pdss1 (prenyl (solanesyl) diphosphate synthase, subunit 1): contributes to, IDA PMID:16262699
- Pdss2 (prenyl (solanesyl) diphosphate synthase, subunit 2): contributes to, IDA PMID:16262699

GO term: all-trans-nonaprenyl-diphosphate synthase (geranyl-diphosphate specific) activity
Catalysis of the reaction: 7 isopentenyl diphosphate + (2E)-geranyl diphosphate = all-trans-nonaprenyl diphosphate + 7 diphosphate.
Identifier: GO:0052923
Parent terms: is a prenyl diphosphate synthase activity
